# deoxyribonuclease I activity

Organism: Homo sapiens
Source: Gene Ontology annotations
Aspect: molecular function
Evidence codes: EXP inferred from experiment; IBA biological aspect of ancestor; IEA electronic annotation

Catalysis of the endonucleolytic cleavage of DNA to 5'-phosphodinucleotide and 5'-phosphooligonucleotide end products.

Genes annotated directly (1):
- DNASE1 (deoxyribonuclease 1): enables, EXP PMID:11241278; EXP PMID:2251263; EXP PMID:2277032; IEA; 1 more

Genes annotated directly: enables, IBA (4):
- DICER1 (dicer 1, ribonuclease III)
- DNASE1L1 (deoxyribonuclease 1 like 1)
- DNASE1L2 (deoxyribonuclease 1 like 2)
- DNASE1L3 (deoxyribonuclease 1L3)

Identifier: GO:0004530
Parent terms: is a DNA endonuclease activity, producing 5'-phosphomonoesters
